# hsa-miR-335-3p (part 2 of 2)

Organism: Homo sapiens
Source: DIANA-TarBase v9

Targets supported by PAR-CLIP, continued:
TJP1, FAM222B, CLGN, ACBD5, CXADR, MKLN1, CCNDBP1, NFAT5, CC2D1A, ANKRD13C, PPP2R5A, TFAP4, USP25, CYP26B1, NKAP, PEDS1, ZZEF1, LRIF1, MITF, SMCR8, ARHGEF12, OTUD3, PDIA3, ZNF281, CASP7,
MEF2D, NFKB1, KIFBP, CCNE2, CDC5L, SELENON, TIPARP, RSRC2, EP300, PPIL4, FERRY3, SOX4, GTF2H2, TTLL5, MAP3K3, ZNF430, BICDL1, GALNT5, JADE3, PACC1, CENPQ, PRAG1, LNPEP, CRTC2, BRD2,
RRM2B, PIGW, UBXN8, LPCAT1, PSMB9, NDUFC1, KATNAL1, KAT2B, GXYLT1, POLR1F, SMARCB1, PSME4, KIF2A, OSBPL11, PHLDA1, GATAD2B, LRRC8A, MYH10, NEK8, MAD2L1, CCDC82, ZBED6, BMPR2, GGA3, SRFBP1,
OTULIN, ZRANB1, THAP5, RPF2, NKX3-1, SMIM13, LONRF1, CD274, TCF20, SLC66A2, H4C8, RAP2B, FGD4, MAPKBP1, KDM3A, ZW10, TERF2, PAMR1, MIER3, ZNF92, SAMSN1, VEGFC, TTYH3, SORL1, ITGA2,
BMS1, ARGLU1, GOPC, SPPL3, CAPRIN2, BDP1, IGF2BP2, CPA4, DCLRE1C, FBRSL1, CPD, CNNM2, TNKS2, POU2F1, FOXN3, PHF7, PTPN23, ATR, ZNF35, SLC41A1, F2RL1, MYOM2, ZNF627, DEDD, BSN,
AKAP11, AHR, ARHGEF11, VPS13A, NOL8, ZNF184, MICAL3, KDM5B, WDR3, TPP2, NIPA1, ATRN, ZNF318, ACACA, WWTR1, PSTPIP2, HOOK1, POLG, MMS22L, ANKIB1, RNF11, WDR33, SHCBP1, NEO1, ATP1A3,
FRAT2, RBM27, CGN, CAMSAP1, SMOX, WDR20, DMD, ATM, ARHGDIB, MAML1, BBX, USP38, DHRSX, PATL1, VMA21, SPTY2D1, ZNF106, PHF21A, SH3BP5L, MAP3K14, PLEKHF2, AK4, COA7, SGPP1, NFIX,
ARHGAP5, TBC1D4, NOL10, MDC1, ALG11, LRRC57, MIDEAS, PTGFRN, ZNF714, TTC21B, RNF216, NKX2-3, ZDHHC20, SMYD5, TMEM167B, PIBF1, PUS3, CPEB3, SREK1, RORA, PPM1K, STK4, PRDM2, TP53BP1, ASAP1,
GPATCH8, OPRD1, ZNF546, ENSG00000257390, GK5, MAU2, SINHCAF, PHACTR4, PPP1R1B, PABPC3, BAHCC1, GEN1, FAM8A1, DDX28, MYNN, SPAST, PDP1, SPATS2, STK39, EFNA1, SNX9, ITSN1, TUBGCP4, DNAJC27, PURB,
GATA2, DYRK1A, C1orf115, MTX3, KITLG, GPCPD1, CDCA7, STYK1, MCM8, ZNRF2, ZNF480, LPP, CHD7, KCTD2, MYLIP, DCBLD2, PTPN14, ZIC2, B4GAT1, GPATCH11, DNAJC6, MORC3, POLR2A, PDZD8, CERS6,
SOCS4, MED23, NECTIN1, FYN, DDIT3, TLE3, BICRA, IRF2BPL, ZFYVE26, TLR3, TENT5C, REST, AUH, SLC9A1, BTAF1, LCN2, H3C10, NR6A1, UTP6, STK10, ADGRL2, FOXK2, ATL2, MCMBP, BCL2L13,
VPS33A, ZNF292, SESN1, TOR1AIP2, HMGA2, ARHGAP19, WDR73, CREB1, ANKHD1-EIF4EBP3, KLHL15, EGFR, ABR, BCL9, ADCY1, DCPS, LRRC8B, HIF1AN, DTNBP1, CEP152, LSM6, TAF1, HOXB7, TINAGL1, PARPBP, THRA,
ZC3HAV1, ZNF12, BLTP3B, KCTD20, CLASRP, SIX4, KIDINS220, LRPAP1, ARFGEF2, IPMK, MTERF1, HOXA9, NOM1, KIRREL1, CCNL1, GTPBP2, SCAMP5, MAN2A2, ABHD17B, NSUN3, SGF29, ERC1, NAA16, ADO, CLIP1,
SREK1IP1, FNBP4, RLF, ENSG00000284292, NECTIN3, AVL9, CPEB1, SMG6, PXYLP1, RNF41, FANCE, IGF2, ATXN7-1, MIA3, STRIP2, QKI, ONECUT3, TRMT10C, FOXN2, KAT2A, SLC45A4, GAS6, MZF1, BRCA2, PHKA1,
PRKD3, TASOR2, PDCL, CPOX, SMAD5, MTF1, MINAR2, MYB, BRD3, SLC25A44, SSH1, LTN1, SART3, KCNK6, NIN, KPNA6, MPDZ, ENSG00000270299, CHUK, MUC5B, LONP2, GCNT2, GRIN2C, RTCA, BRPF1,
ZNFX1, APAF1, RAB23, GIGYF2, EPAS1, LIN7C, MBIP, RBP7, FRS2, ZDBF2, ETFDH, RALGAPB, MCM10, DSC2, PHACTR2, CCNT1, PATJ, DENND1B, USP46, SELENOM, BTG2, PRR12, B3GNT2, PLA2G6, LMTK2,
UBE3B, NEB, HIPK2, TMEM192, DOT1L, ITSN2, DYRK2, IFT57, PPFIA1, TICRR, HIPK3, MTCL2, ABHD2, ETV5, FAM217B, GALNT10, ZFP30, REXO1, ADNP2, NARS2, SEPTIN3, POLR3B, PALS1, CASP8AP2, MFAP3L,
XAB2, TTC14, SNX25, NUDCD3, TRIM4, TRIB1, KBTBD6, CDC73, APOOL, LRRC41, PCF11, ZNF551, TNIK, EFL1, RALGDS, ZFC3H1, C2CD2, ZBTB11, CCDC150, FAT1, NUP43, GOLT1B, POLR3G, CARD8, GORASP1,
MED12L, COL6A2, EFCAB14, PHLPP2, ESCO2, ZNF513, CLK4, DLG5, RIOK1, ZNF844, ZNF24, PPP4R1, NABP1, TMED8, ATP8B2, ADD3, PTPN13, SFMBT1, STIM2, NEMP1, PHF13, DOCK1, SPTLC2, RPRD2, ZNF644,
FREM3, C1orf52, JPH1, IGF2R, PPP1R2B, LRRC1, TSHZ1, METTL14, GIT2, ZNF766, EHMT2, POLR3D, TRIM8, NUBPL, DIS3, CWC15, UNC13B, XPC, AGO1, CARNMT1, BCORL1, CEP76, PCGF3, NR5A2, KLHL24,
SEMA6A, GPR161, SETD1A, H1-4, PELO, PHF20, NAA15, SRGAP1, INTS3, UPF2, SRRM4, HERC1, ACTC1, CHD2, SESN3, LYSMD1, UTRN, MIMS1, SLMAP, CSPP1, RESF1, ZCCHC7, MICAL2, NDUFAF4, SBNO1,
TTLL4, CLEC16A, PRPF39, MOB1B, AFF3, VPS13D, USPL1, ZNF438, TFB2M, POGLUT3, SMC5, SPACA7, SNX19, NEK4, AMPD3, MSANTD4, KMT2B, RNGTT, DNAJB9, IQSEC2, FAM168A, LPGAT1, FMNL2, MSL2, IRF6,
YLPM1, ISY1-RAB43, AGPAT5, PLXNA1, ATP2B4, GRM8, NCOA6, VCF1, CBL, MIS18BP1, BCL10, DOC2A, TENT4B, TADA1, NFATC3, RBSN, BAIAP2L1, NSD1, BMP1, PRRC2A, RYBP, JCAD, CDR2, DGKH, CLIP2,
CRY1, GTF2E2, LOC128125816, ZNF652, ADGRF1, PIGC, WDR37, ARFGEF1, DPEP2, ZNF175, PTPRA, PDE1C, ZNF562, FBXL5, IRF1, VMA12, CHKA, ZNF431, FOXK1, MMD, YOD1, SLC7A6OS, KLK10, TSNAX, ARL5B,
MTO1, ALG9, PKP4, CREB3L3, GTF2A1, LRP1, EPPK1, KATNIP, VCPIP1, POLR1A, DMXL2, BROX, NME1-NME2, TMEM115, WDR19, CYLD, ZMYM2, TRRAP, ZNF708, CNNM4, RUFY2, CEP97, NOP9, DLC1, DDX10,
CACNB2, ZNF260, PINX1, KYAT1, FBXO42, B4GALT5, TBC1D10B, CHD8, RFX7, ZNF618, ABRAXAS2, TAF3, SMNDC1, CPEB2, CRYBG3, SHISAL1, ADD2, PITPNM3, RPP40, UBE2D1, ORC1, YTHDF3, INO80, FLVCR1, SPIRE1,
LPIN1, TAB3, MTRFR, ZNF107, FEM1C, ENSG00000263020, RBM19, PLEKHA8, COX10, MECP2, DMTF1, LIPG, GOLGB1, CWC22, AKAP8, SGMS2, ZFYVE1, SKI, L3MBTL3, ANG, PRPF38A, FNBP1, ABT1, SMCHD1, ING4,
ZNF689, SLC25A25, PABIR1, MYCBP2, MAGEA12, SUDS3, SLCO4A1, UBN2, KIAA1217, RO60, PLEKHM2, DTD1, NF2, GNAI1, TRAF3IP3, ITGA4, TOR1AIP1, PRKAG2, PIP4K2B, TRMT10A, EPM2AIP1, MPHOSPH8, TGM2, TOB2, BICRAL,
ZNF654, GNAQ, SASH1, B4GALNT4, TGFBR2, ATMIN, ZNF141, GAS2L3, ZNF823, EFHD2, BCR, BMP2, CEP20, FAN1, ANKRD18A, ENSG00000254692, RNF168, RLIM, PPP1R13B, POGK, MAP3K4, ZNF407, SNX24, RAPGEF2, SNTB2,
KAT6A, MUC13, ZNF276, RTL10, DICER1, SERINC5, PPP1R11, E2F7, ZC3H12C, ADAM32, ZNF100, ATG16L1, DOC2B, DCAF10, WDR36, UNC13A, PNPLA6, SUCO, CSNK2A2, LYSMD3, COQ3, LTBP2, AMOTL1, PNO1, RICTOR,
RPP14, SPOCK2, SPECC1L, GADD45A, EPHA7, ARK2N, IL1B, ZBTB5, ERCC6L2, JMJD1C, DCP2, PANK3, DBF4, GAN, EID2, INPP5E, GOSR1, NSMCE4A, MGA, FAM53B, AHDC1, ITGB8, C18orf54, KMT2D, GRPEL2,
ZNF212, EXTL2, SNX16, DNAJA2, CIC, GDA, PHAX, RASGRP1, ST3GAL2, PIGM, ZMYM4, DDX24, CGAS, CYTH3, TMEM39B, CDADC1, HELZ, GTF2H5, HOXA3, OAS1, AAR2, EIF2AK3, CEP250, RAB4A, JAG2,
ULK4, CD68, PDE7B, KLHL20, DSCC1, TOPORS, BCAR3, FBXO28, POMK, ARAP2, ETV3, ARHGAP31, CENPS, KCNMA1, AKAP17A, ONECUT2, SLC39A7, DCAF5, CENPE, OR8G5, RBM47, LOC112694756, USP16, ELAVL2, KCNK5,
RNF6, PPP2R3A, ZNF675, TERF1, MYO18A, FANCF, ARID5B, TCF4, CAMK2D, PRPF18, KMT2E, SRSF8, SMG9, DOCK7, B3GNT5, GPATCH2, RIPK2, AGO2, ZC3H4, FER, SLC25A28, MAP1S, TET3, KBTBD7, BMI1,
SYT7, FBXO38, COL6A1, SHROOM3, TIMM22, BPNT2, CBY1, ZBTB22, CCNF, WRN, TAF5L, MTUS1, GNPDA2, MALSU1, ATF3, HSD17B11, PRR14L, WIZ, PPTC7, THYN1, AKAP9, ATP6V0D2, SFRP1, E2F8, KMT2A,
CHD1, HMMR, PHLDB2, GRAMD4, WDR49, ALMS1, ZBTB7A, YTHDC1, CELSR3, CASP8, TTF1, SMARCA5, TMX1, IL10RB, PPP1R15A, SFT2D2, ZNF559, PALB2, TMEM168, ANO8, ERRFI1, ADAMTS6, CCNT2, BRD1, VAC14,
SBK1, HASPIN, SLAIN2, RBM15, MRPS14, MAN2A1, CACNA1D, METTL3, PRICKLE1, MACO1, FAM171A1, BEND7, ANKRD27, CAMSAP3, REV1, DGCR8, UHMK1, NDUFAF5, ATF2, ASXL2, TXLNG, MTMR3, HESX1, BACH1, USP31,
MAIP1, FAM219A, SLK, NRF1, JUN, DAXX, RLIG1, ACO1, EP400, PARP4, LPIN2, BRPF3, PPM1B, HNRNPLL, LMBRD1, ATG4C, TRIP11, RPS6KA5, WBP1L, DUSP8, PHLDB3, TBC1D15, KAT6B, ARHGAP32, PPAN-P2RY11,
SENP5, EPG5, MDN1, GNAI3, MOSPD1, RREB1, TP53INP1, DTL, ZNF335, CHPF2, IRS2, DOP1A, UNC119B, AP3B1, SETD1B, DIMT1, RCOR3, SNRNP27, TMPRSS2, ENSG00000285304

Targets supported by PAR-CLIP, qCLASH (8):
CETN3, CMIP, KIF20B, OSBP, PTCH1, RRN3, SLC35F5, TNKS

Targets supported by PAR-CLIP, qCLASH, sRNA-Seq (5):
SPAG9, AHCYL1, EIF3A, MT-CO1, NET1

Targets supported by PAR-CLIP, sRNA-Seq (1550):
RECQL4, GGH, CHMP5, RSL1D1, FGFRL1, SERINC3, EIF4B, MFAP1, TALDO1, DDIT4, CYB5R1, ODC1, CCNG1, RPS12, ASNSD1, ANKLE2, TRIP6, PSENEN, EMG1, BTG3, TFAP2A, FLII, TYK2, TUBA1C, JKAMP,
AZIN1, TXNIP, UBR7, VPS26A, DNAJC9, CRTC3, LDHB, PI4KB, ARRDC3, CDC34, GSTK1, PAGR1, FN1, NDUFA6, EIF3B, NXF1, CNDP2, FOXA1, TSN, THUMPD3, CPNE3, KIF1C, RTRAF, STK24, RPL4,
BCAP29, HEXIM1, GAPVD1, SNRPB, DBI, MTREX, NAA50, EEF2, MAGED2, KLF5, SRPRB, RPS23, CAST, USP11, NGDN, AP1G1, MBD1, POLE4, COX6B1, NUCLEOLIN, RBM12, RABGGTB, GLTP, MANF, RAPGEF1,
UBXN1, PA2G4, ATP5MC2, PGAM5, CYTH1, GRK6, GSTO1, PARP1, USP36, VAPB, SLC71A1, GCLC, IMP4, TSC22D1, WBP2, SRP14, H2AZ1, TRA2B, NPM3, VBP1, DEGS1, GHITM, WTAP, CUL1, TAF10,
POLR2F, KAT5, CDKN1A, NUMA1, CTCF, COASY, RANBP6, ID1, INO80E, PRDX1, POLA1, RING1, CDC6, RBM23, TAF1D, PLXNB2, ESD, TIMCC, STAU1, MCCC2, GMNN, ATP1B1, IQGAP3, MAP2K3, UBR5,
DPY19L1, ATP5PB, SULF2, POLR3K, OS9, PGRMC2, SACK1D, CTSA, FBXW2, FTL, GTPBP4, CSNK1G2, YME1L1, UTP11, LGALS3, TOP2A, WBP11, ZFX, GSN, HTATSF1, GID8, WNK1, RAN, NISCH, ATXN10,
TFRC, PAICS, C8orf76, SUPT7L, PTTG1, METAP1, FOXP4, TACC3, NCSTN, PLEC, PSMD6, UCHL3, REPIN1, PHF23, UQCRB, ZDHHC9, CENPF, CDK1, ALDH18A1, RBM42, USP5, COA4, AGRN, DAP3, TOB1,
ANXA2, ZNF706, BABAM1, TRIP10, SENP3, SYPL1, NFKBIA, DNAJC2, CBX4, NDUFB10, TIMP2, NRP1, NDUFB3, GPR107, ALAD, GLYR1, SEH1L, TXLNA, CDC50A, MAP2K1, SHC1, MED24, ITGA5, GNL2, PTPRK,
FIGNL1, SDC1, ITPRID2, YWHAE, WASHC5, PPP4R2, SMG7, APP, BEX3, AGAP3, NUP42, DHCR24, HP1BP3, CUEDC2, ATP5IF1, E2F4, NDUFB9, MGME1, GLS, DNAAF5, ARPC5, TIMM9, TIMELESS, RACGAP1, CRIM1,
KGD4, NCOA7, NOAZFP, RRM2, TXN, PDRG1, CDK11B, COPB1, ZWINT, CSNK1D, ANKHD1, AURKAIP1, NAT10, GTF3A, SNX1, NSUN2, MORF4L1, PPL, EIF4A1, DDX6, RPL37A, SLC25A3, ZC3H15, DKK1, M6PR,
ACOT9, MRPL48, HADHA, LAPTM4A, TP53I11, ALDH3A2, TRAF7, PTBP1, MRPL18, PTMA, LSM5, ATIC, GTF2F1, PDIA6, ATP5F1C, U2AF2, NUP50, PTP4A2, ABRACL, RAB1A, TPM1, RPL19, C11orf58, SCFD1, RPF1,
TMEM9B, PPP6R1, ACIN1, PPP1CA, MBD3, PTMS, ACBD6, KIF4A, CD276, RHOF, USP32, NSRP1, PDHB, TFG, THAP12, BNIP2, FASN, MRRF, RCN2, CAMTA1, CHMP4B, CDCA7L, DR1, C19orf53, NFE2L1,
CHERP, BLTP2, ZCCHC17, CNOT7, UBE2R2, WWC1, RPN1, GLOD4, DNAJC21, KIAA2013, POGZ, TRIAP1, CKAP2, PGD, MAT2A, JMJD8, DSN1, MPZL1, LUC7L2, HMGB2, SETD3, EIF4G1, BZW2, SLC29A1, PXDN,
KDM2A, MRPL10, CS, NSA2, PMPCB, DBNDD1, LSM4, SUMO3, BLOC1S2, MGRN1, TES, LSG1, FBH1, DYNLL1, RABL6, AHNAK, SCD, TACO1, ATF5, GDE1, NIFK, DNTTIP1, MT-CYB, BTF3, CFAP298,
SEC62, USP1, GEMIN2, SART1, TUBA1B, BZW1, CD44, CHP1, MTSS2, PPP2R5E, ATAD2, MEPCE, SRPK1, NOP56, TAF13, RNF167, HNRNPK, GFPT1, ITPR3, MAN2B1, CALM3, DCAF11, ATP5PF, PNISR, ASPM,
AKT1, PPP1CC, GTF3C6, LASP1, PEBP1, C6orf89, NELFE, SRP19, ZNF207, UBE2Z, MRPL20, ARPC2, GET3, NONO, ERH, PAK2, PUM1, PARK7, NOMO1, RPL23A, METAP2, AKT2, CD63, MLLT3, YTHDF1,
AUP1, DHX15, ADISSP, PRCC, PRDX6, HNRNPA2B1, KIF2C, MSN, YWHAQ, RPS25, PSMA2, DTYMK, B2M, NUP37, POLR3C, ZMAT2, PAF1, MAP4, RRP12, TEAD4, AMZ2, LAMC1, SEC16A, GLO1, EIF4E2,
ATP6V1A, EBNA1BP2, SLC38A2, KLC2, RFC3, PAFAH1B2, PPA1, SF3B4, CAVIN1, WAC, USP48, RTL6, STK38, MIDN, GALE, PPIL1, GGNBP2, NCAPD2, TMEM263, EIF5, TUFT1, TMEM87A, CD164, DDX1, CNN3,
ANXA6, TSPAN14, SUPT6H, PAIP2, CDK9, COPA, NBN, ITGA3, HCFC1, AAGAB, DNPEP, ELAVL1, H1-0, DSP, NCOR2, SERINC1, RNF20, LAD1, TMBIM1, RPL24, XRCC6, SLC16A3, SPG21, CPT1A, EXOSC10,
ANTXR1, RBM10, LSR, PRSS23, MAP7D1, HNRNPU, SETD7, NIPSNAP1, RFC5, PRDX2, COPE, TAF7, PNRC1, XPO7, RPL22L1, SSB, R3HDM1, DRC4, SLC9D1, RFC4, RHOA, DDX42, LSM3, RPS6KA2, RPL26,
ANXA1, COPB2, UBAP1, GTF2A2, LARP1, BRIP1, PPP2CA, AHSA1, TPT1, MCM3, DVL2, HMGN2, DSG2, AP1S1, SERPINH1, NFX1, SPTSSB, ATP5ME, ITGA6, NT5DC2, PPIE, PJA2, EIF3H, UBE2E3, JAK1,
PCLAF, CDK5RAP2, PPT1, ARHGAP21, BHLHE40, NMU, PYGL, TSLIG3A, PNP, EZH2, CDC23, MRM2, RMDN3, DRAP1, C1QBP, SPOP, GOLM1, EIF2S2, DLG1, ADAM9, ITGAV, KTN1, NUP62, DST, EDIL3,
MZT1, DDX49, SIPA1L1, SLC2A1, TMEM64, PSMD7, ELOA, DHX9, TIMM13, SP3, TPI1, TCEAL9, HNRNPC, CELF1, NOTCH2, XPOT, KLHDC4, PRRC2C, NDUFS2, LAMA5, GABPB1, BUD23, TMEM43, NAP1L1, HNRNPH3,
RPS8, MARK3, POLR1D, ASCC2, MRPL3, TNFRSF1A, SLC16A1, OXA1L, KDELR2, MRPL19, COPS2, MACF1, ADCY3, MACROH2A1, DAB2, MDH1, GDI1, DHX40, ERP29, IPO9, RBBP6, ZDHHC7, RNF139, MT-ND1, PPP2R1A,
HIF1A, KIF22, BAG1, WSB2, PDLIM1, SF3B6, AXL, ACADVL, BRIX1, GLG1, SLIRP, AP3S2, RPS6KB1, POLR1C, UQCRQ, EXOSC4, SNX3, SH3GLB2, EIF3I, PRDX3, TRPM7, THOC5, MKRN1, PALLD, SEM1,
RNF14, ZFR, ELF3, SET, CSTF1, CUL3, PITPNA, NUDC, CCDC137, SYF2, CMTR1, MDM2, ZC3H18, SAR1B, HM13, SRSF5, GTSE1, SEC24D, HMGB3, NRBP1, SLC25A13, MRPL9, SERF2, AATF, IFRD2,
FCF1, ERGIC2, CAPZA1, PPP3R1, ENO3, COTL1, ELF1, RPS6KA3, CRYZ, PSIP1, MAN1A2, KCNK1, RBM6, DDX18, IP6K2, TIMM8B, ARHGDIA, UBE2G1, CCT5, EIF4A3, NIPSNAP2, UBE2K, PTPA, AP1B1, DPAGT1,
SMC3, SDHB, ATN1, TRIM28, RPL18A, TMBIM6, HMGN4, GNB1, RNF40, NCOR1, HDGF, KIF13A, PDCL3, VAMP7, LAS1L, TOMM70, RAB1B, SURF2, TOP1MT, MKNK2, AMFR, RPA1, PSPC1, PPM1D, C6orf62,
IMPDH1, NCAPH, MRPL51, ZRANB2, UCK2, HSPA5, ESYT2, IST1, SCAF11, RANBP1, DSTN, TAOK2, PPIB, RBM39, RPAIN, ABCF1, ITM2B, ECHS1, ARCN1, OGA, TM9SF3, ZNF217, RPL32, PPP3CA, DDX21,
PSMD11, VPS51, MRPS21, LMNB2, F11R, NMT1, AK1, EPCAM, ANKRD11, MED15, FAM107B, TRIP12, PBK, PSAT1, FAR1, WDR76, SMC2, KRT80, NDUFV1, ZC3H14, GTF3C1, ANP32A, PLOD1, CALM2, ZFP36L1,
UNC45A, LBR, CCNB1, CCNI, BCCIP, CKB, PCYOX1, TBCA, MAPK6, RHOD, TOP1, MTHFD1, PHLDA3, RRS1, VDAC3, ITGB1, DYNLT1, CYFIP2, COQ5, OAZ2, PPRC1, PGRMC1, VASP, RAB10, LOC128125822,
ZNF622, MT2A, ACTR3, ECH1, TOMM22, RPL31, SF3A3, DIDO1, RRP9, PAPSS1, PRC1, TMEM33, GNG12, ATXN7L3B, GPI, RPLP2, EIF4A2, MRPL15, PCBP1, SUMF2, SLC38A1, ITGB5, NOP16, CDKN3, CCDC9,
EIF3D, ZMYND11, COPG1, H1-2, GARS1, EHMT1, SNW1, KMT5B, SKIC3, GOT2, LAMP1, GABARAP, STOM, VRK1, GLB1, NARS1, SNX5, MBNL1, LRPPRC, MCM6, RPL5, GRN, PRPF38B, AREG, RPL35A,
ALKBH5, NRAS, FXR1, NFE2L2, NACC1, ATP6V0E1, CNIH4, CBX1, CAPNS1, CSTB, GSPT1, PKN2, PPP2R2A, IWS1, FEM1B, DHX8, UBAP2L, GPS1, LMNA, SMARCA2, GCN1, NUB1, NT5C2, PSMA4, GRWD1,
EIF4G2, EAPP, DIAPH3, IGF1R, SNRNP200, MSL1, RPSA, MIER1, SLC25A38, ODF2, LDLR, NUDT21, DDX27, HNRNPUL2, MAGOH, RPS9, LRRFIP1, PLEKHA2, TIMM44, PABPN1, PPM1G, EFTUD2, KARS1, PSMA3, MCM4,
PPCS, NEDD8, ARL2BP, HNRNPAB, PLK2, PSMD12, ZNF638, SELENOW, SPIN1, STMN1, UBE2V2, RBM8A, SRSF11, AP3S1, TSPYL2, ATRX, CHD3, TPM4, GATAD2A, CLUH, HSP90B1, ARL6IP1, URI1, RBM17, UBE2L3,
TRIM37, SLBP, ATF1, TMSB10, HSPD1, DDX41, VEGFA, HNRNPH2, NDUFB2, HYOU1, KPNA2, CTSB, CPSF3, KXD1, MGST1, BUB3, INTS13, TMED4, UBE2C, ACTN4, MT-ND6, MRPL42, NFATC2IP, IGSF3, HELLS,
RRAGA, SMIM15, SORT1, ANP32E, SDHAF2, MAPK1IP1L, IFT46, VCL, DNAJC11, TMEM183A, VCP, HAT1, IRX3, CHMP1B, RASSF7, MRPS7, SLC20A1, DNAJC7, HMG20B, EEF1A1, EMD, ZBTB38, PSMA7, SFPQ, EIF1,
MAPKAPK2, RPS24, DKC1, CEBPZ, CSNK1A1, TTC39A, SAFB2, YWHAH, YWHAG, MAGT1, MARCHF6, SMAD2, ARL8B, GNA13, BRD8, UBE2E1, PRKCSH, SEC23A, RNF4, MARCHF7, CCN1, PSMC3IP, PIP5K1A, SRCAP, PAPOLA,
BCLAF1, CREBZF, PTOV1, RTN4, EEF1A2, EIF3F, CAPN2, NELFCD, ARF6, PACSIN2, PRKDC, SUMO2, ACTG1, G3BP2, ZNF532, IPO7, NUCKS1, RNF114, SUB1, XRCC5, KCMF1, IDH1, CCT4, ACLY, BLOC1S6,
BAZ1A, TMEM54, RNF19A, APEX1, SSRP1, CLNS1A, CIZ1, ANAPC15, SH3GL1, KIF5B, RPS20, PRPF31, FKBP4, RPRD1A, LAMB1, TM4SF1, CAPZB, NPEPPS, OSTF1, ATP2A2, ATL3, MRPS26, USP22, AGPAT3, PMM2,
PODXL2, COQ9, HDDC2, NUP88, MMADHC, KPNB1, PHGDH, CEP55, EIF2B4, NDFIP1, RBM3, NFIC, PTK2, AKAP12, SPTLC1, SAMD1, CHTF8, PFDN2, SPAG5, TNPO3, GMPS, SETD5, IMPDH2, PSME3, PABPC4,
SRSF1, LMNB1, MTAP, ARFIP2, TTC3, RCC2, CPSF7, RANBP3, HNRNPUL1, FMR1, RPL30, XRN2, TSR1, HNRNPA1, LYRM2, MET, ENAH, RTF2, NSMCE2, ARIH2, TNS4, HNRNPH1, SZRD1, FAF2, CGGBP1,
COL3A1, CD9, NAA60, WDR43, DBNDD2, SSR1, UCK1, PHB2, NOC2L, PTBP3, LAMP2, PCMT1, CTNND1, YWHAZ, MED31, PELP1, ERG28, DVL1, ABCE1, TNPO1, DDX47, PISD, MELK, FTH1, CTSL,
RARG, YARS1, ALAS1, ZBTB35, SH2D4A, GIPC1, YY1, ARHGAP11A, SEC61A1, RPL28, PDIA4, SIN3A, MGAT4B, CSTF3, CCT8, TUBB, PRELID3B, SERPINB6, HNRNPR, NUF2, PALM2AKAP2, EIF3C, PTPN11, RPS29, ECPAS,
IARS2, CACYBP, CCDC47, ILRUN, CFDP1, HMGN5, NCKAP1, NOP14, YIPF5, TCF3, PPP1R15B, EZR, PARD6B, SPINT1, MARCKS, ARL6IP4, CHAF1A, FAM168B, YKT6, TLN1, DNAJB1, SEC23B, RNF145, UBP1, PRKACA,
ROMO1, UBE2H, EIF2S1, ARLN, RNF34, HMGB1, KRR1, CUL4B, AP2M1, AARS1, PIK3R2, NUFIP2, G3BP1, TNPO2, EDF1, POLR2B, SC5D, STIP1, RPL27, NDUFB6, SEPTIN2, SLC3A2, LEO1, RAC1, NDUFV2,
VPS29, TNFAIP2, KDM1A, DCAF8, GTF3C3, PPP4R3A, TUBD1, CKAP5, MLH1, CRABP2, ERLIN1, PSMC2, CTNNA1, CDK16, MTHFD2, PTTG1IP, MRGBP, EMC4, PRKAR1A, RPLP0, CTNNB1, GRHPR, SEPTIN9, CANX, TBL1XR1,
CCND1, HDGFL2, NPLOC4, SELENOS, ADIPOR2, TXNDC5, DUSP1, SLU7, TARDBP, MAPRE1, ANLN, BRK1, DDOST, CCDC6, GALNT1, NPC2, METTL5, MINK1, UBA1, DDX17, TXNL1, ARHGAP17, NDEL1, PRPS1, ASXL1,
CNOT9, NDUFAB1, SRRT, ZCRB1, TSLIG1, CNOT8, FTSJ3, TSKU, PSMB5, STRN4, RCE1, BCL9L, SNRPD1, MTOR, ZNF384, CCT7, KLC1, FLNB, HK1, MPHOSPH10, CDKN1B, MLF2, CSDE1, GOLPH3, DNMT1,
CBX3, RPS6, PEG10, TPM2, NECTIN2, ACTR2, TMA16, UTP18, EEF1D, HNRNPF, VAPA, CHCHD2, TCP1, KIF11, ABCF2, EIF2A, CPSF6, CLN6, TGOLN2, UBTF, ZBED5, EPHX1, TCEAL4, NIBAN2, TXNRD1,
SLC39A6, ATP6V1C1, CMC2, SNRNP70, CPSF1, PPIG, TMED10, CHTOP, HSPA8, CASC3, LPL, CDKN2AIP, C5orf24, RBM22, TNFRSF10B, KANK2, WLS, MFF, PRCP, MCFD2, TNFRSF12A, ILF3, JPT1, CALD1, DDX46,
C8orf33, FBL, SAP18, GPS2, PSMG2, SRRM1, SMIM7, PKN1, NDUFA1, NAP1L4, JUP, TOMM5, GNL3, COL4A1, TAGLN2, BAZ1B, SF3B2, FAU, ZNF316, NASP, RPL10A, ZNF146, ATP5MC3, CERS2, LZTS2,
CBX5, CYB561, HNRNPA0, RWDD1, BAG3, PCNA, RABEP1, ANXA3, PTPN12, PAFAH1B1, MCM2, MRPL43, CRTAP, SF3A2, LEPROTL1, PARP2, P4HB, SAR1A, ETF1, CREB3, PIGS, PLS3, SMARCD1, GAA, EIF3J,
ARF1, SPINDOC, HAUS1, GLE1, PRPF40A, RAB8A, PPP1CB, MYO1E, PLCD3, GABARAPL2, SMARCE1, YBX1, NCOA4, ADD1, TMEM50A, REEP5, RBBP4, UBL5, ANXA7, ZFAND1, TXN2, MYC, IPO5, BASP1, COX17,
HIPK1, AP2B1, HIRIP3, KHDRBS1, PLK1, MAL2, CLIC1, SMARCA4, JUNB, DHX38, GAPDH, UTP14A, PTPN1, MKI67, SSBP3, NOP2, GART, SLC25A11, CHD4, HARS1, SLC71A2, STT3A, CALR, GAL, SRSF2,
DYNLL2, H2AZ2, RAB11A, POLR2H, CCAR2, TCIM, CDK2, RCN1, TANC2, ADNP, SCRIB, HDAC2, RBM25, AMD1, TMEM123, ARPP19, CFL1, SON, ZBTB7B, UBB, NDUFA12, TMED2, NRDC, SLC39A8, NTMT1,
NIP7, LDHA, SEC24C, SARAF, PDCD10, PRPF6, KDM5C, TDP1, FUBP3, RHEB, CCDC12, PCNP, DERL1, JUND, RRM1, RPN2, SKP1, PPP1R7, HAX1, WASF2, TWF1, MLEC, CCAR1, NR2F2, RPS3,
NOLC1, TPM3, POLR2C, ATXN2L, CCT3, HNRNPM, TRAFD1, PIEZO1, GOLIM4, MDH2, MSMO1, SRRM2, SRSF3, SLC39A14, PPP1R9B, AFG3L2, HSDL2, KIF23, NUSAP1, SUPT5H, TMCO1, NACA, MCM5, EXOSC9, TMED3,
UBE2D2, CEP170B, DBN1, SPATS2L, RPS21, ATP5MF, ZFAND5, CLDN7, SRGN, SLC7A5, CD47, CUX1, STAG2, CDCA3, RPS11, PAWR, VTI1B, TRAPPC3, GPRC5A, MOB1A, HADHB, DNAJA1, SERBP1, MARS1, CALCOCO2,
GSE1, MRPL44, S100A10, PMEPA1, DPF2, GGA1, MESD, FASTKD4, AIMP1, PDHX, HECTD1, CBFB, STX5, DDX23, RPS15A, EIF3K, FAM120A, PSMC5, PPP6C, TNRC18, ZFP36L2, CITED2, SERP1, AKAP1, PRKAA1,
USP10, DNAJB11, SRSF4, ARL6IP5, CTDNEP1, UCHL5, CDC37, CNP, METTL9, COPZ1, UBA5, SND1, IGBP1, SYMPK, RCC1, MCL1, ATF4, PMP22, RDX, RPL9, THBS1, USP7, CNBP, HMOX2, USE1

Targets supported by qCLASH (10):
- DBNL (drebrin like)
- KIF20A (kinesin family member 20A)
- DCTN5 (dynactin subunit 5)
- ERICH2 (glutamate rich 2)
- PPIAL4A (peptidylprolyl isomerase A like 4A)
- GANC (glucosidase alpha, neutral C)
- RPL41 (ribosomal protein L41)
- PKDCC (protein kinase domain containing, cytoplasmic)
- CFAP36 (cilia and flagella associated protein 36)
- ENSG00000286192
